GO term: leukocyte aggregation
Species: Sus scrofa
Database: Gene Ontology annotations
Description: The adhesion of one leukocyte to one or more other leukocytes via adhesion molecules.
Identifier: GO:0070486
Synonyms: immune cell aggregation; leucocyte aggregation; white blood cell aggregation; white corpuscle aggregation
Parent terms: is a leukocyte cell-cell adhesion
Child terms with annotated genes: monocyte aggregation (2); neutrophil aggregation (2); lymphocyte aggregation (3)
Aspect: biological process
Evidence codes: IEA electronic annotation

Genes annotated directly (1):
- SEMA4D (semaphorin 4D): involved in, IEA

Further genes annotated to more specific terms (7):
- S100A8 (S100 calcium binding protein A8)
- JAM2 (junctional adhesion molecule 2)
- CD44 (CD44 molecule)
- BMP7 (bone morphogenetic protein 7)
- MSN (moesin)
- S100A9 (S100 calcium binding protein A9)
- STK10 (serine/threonine kinase 10)
